46,XY sex reversal 7
Rattus norvegicus, Rat Genome Database disease ontology annotations

A 46 XY sex reversal characterized by an XY karyotype, phenotypically female genitalia and failure to develop secondary sexual characteristics at puberty including menstruation that has material basis in homozygous or compound heterozygous mutation in DHH on chromosome 12q13.12.

Identifier: DOID:0111774
Synonyms: DHH-related 46,XY gonadal dysgenesis, complete; DHH-related 46,XY gonadal dysgenesis, complete or partial; DHH-related 46,XY sex reversal, partial or complete; GDXYM; SRXY7; XY gonadal dysgenesis, male limited
Parent terms: is a autosomal recessive disease; is a 46,XY complete gonadal dysgenesis
Evidence codes: ISO sequence orthology

Genes annotated directly (1):
- Dhh (desert hedgehog signaling molecule): ISO from CTD; ISO from OMIM; ISO from ClinVar PMID:25741868
